Disease: Impaired horizontal smooth pursuit
Species: Homo sapiens
Database: DisGeNET, all sources
UMLS: C1866753
Class: Finding

Score 0.1 to 0.3 (7):
EEF2 ATXN3 RFC1 ATXN1 ATXN2 STXBP1 POLR3B
